Organism: Mus musculus
Source: Enrichr library MGI Mammalian Phenotype 2017
Set type: genes associated with a phenotype

Genes (20):
Nlgn3, Dlg4, Prex1, Tbr1, Mkks, Gskip, Shank2, Foxp2, Lbr, Shank3, Ndufs4, Tor1a, Celf6, Cntnap2, Cacna1c, Tbx1, Oxtr, Tacr1, Chrm5, Arhgap32

Gene set: MP:0020351 decreased vocalization
